cyclin-dependent protein kinase holoenzyme complex
Rattus norvegicus, Gene Ontology annotations

Cyclin-dependent protein kinases (CDKs) are enzyme complexes that contain a kinase catalytic subunit associated with a regulatory cyclin partner.

Identifier: GO:0000307
Synonyms: CDK holoenzyme
Parent terms: is a serine/threonine protein kinase complex
Child terms with annotated genes: cytoplasmic cyclin-dependent protein kinase holoenzyme complex (2); cyclin K-CDK12 complex (2); cyclin K-CDK13 complex (2); nuclear cyclin-dependent protein kinase holoenzyme complex (26); cyclin A2-CDK1 complex (2); cyclin A1-CDK2 complex (2); cyclin A2-CDK2 complex (3); cyclin B1-CDK1 complex (2); cyclin D1-CDK4 complex (2); cyclin D2-CDK4 complex (3); cyclin D3-CDK4 complex (2); cyclin D1-CDK6 complex (2); cyclin D2-CDK6 complex (1); cyclin D3-CDK6 complex (2); cyclin E1-CDK2 complex (3); cyclin E2-CDK2 complex (2); cyclin L-CDK11 complex (4)
Aspect: cellular component
Evidence codes: IBA biological aspect of ancestor; IEA electronic annotation; ISO sequence orthology; ISS sequence or structural similarity; TAS traceable author statement

Genes annotated directly (5):
- Ccnd1 (cyclin D1): part of, ISS; IBA; IEA; ISO
- Cdk1 (cyclin-dependent kinase 1): part of, IBA; IEA; ISO
- Cdk14 (cyclin-dependent kinase 14): part of, IBA; IEA; ISO
- Cdk6 (cyclin-dependent kinase 6): part of, IBA; IEA; ISO
- Cdk7 (cyclin-dependent kinase 7): part of, TAS PMID:8906616; ISO

Genes annotated directly: part of, ISO (12):
Ccnc, Ccne1, Ccnh, Ccnl1, Ccnl2, Ccnq, Cdk10, Cdk11b, Cdk11bl1, Cdk4, Cdk5r1, Cdk8

Genes annotated directly: part of, IBA (15):
- Ccnb2 (cyclin B2)
- Ccnb3 (cyclin B3)
- Ccnf (cyclin F)
- Ccng1 (cyclin G1)
- Ccni (cyclin I)
- Ccnjl (cyclin J-like)
- Ccno (cyclin O)
- Cdk15 (cyclin-dependent kinase 15)
- Cdk17 (cyclin-dependent kinase 17)
- Cdk18 (cyclin-dependent kinase 18)
- Cdk9 (cyclin-dependent kinase 9)
- Cks1l (CDC28 protein kinase regulatory subunit 1-like)
- Cks2l1 (CDC28 protein kinase regulatory subunit 2 like 1)
- Cnppd1 (cyclin Pas1/PHO80 domain containing 1)
- LOC120102505 (cyclin-dependent kinases regulatory subunit 2-like)

Genes annotated directly: part of, IEA; ISO (5):
Cdkn1a Ccny Pcna Mnat1 Ccna2

Genes annotated directly: part of, IBA; ISO (5):
Cdk5, Ccnd2, Cdk16, Ccnd3, Cdk2

Further genes annotated to more specific terms (25):
Bccip, Brd4, Ccna1, Ccnb1, Ccne2, Ccnk, Ccnt1, Ccnt2, Cdk12, Cdk13, Cdk19, Cdkn2d, Ercc2, Ercc3, Gtf2f2, Gtf2h1, Gtf2h2, Gtf2h3, Gtf2h4, Gtf2h5, LOC120103497, Med12, Med13, Rb1, Snw1
